negative regulation of gene expression (GO:0010629)
Caenorhabditis elegans, WormEnrichr library GO Biological Process GeneRIF Predicted zscore

Set type: genes predicted for the term from their co-expression with genes already linked to it

Genes (200):
abts-3, aex-3, akap-1, amt-3, arcp-1, B0198.3, bris-1, bug-1, C03H5.6, C24A8.6, cab-1, camt-1, cdh-1, cdka-1, cest-19, cfi-1, cha-1, che-12, che-3, ckr-2, cla-1, clh-2, cpna-5, daf-19, daf-2,
daf-4, daf-5, dgk-1, dgk-3, dgk-5, DH11.5, dip-2, dkf-2, dmsr-8, dop-2, dop-5, dyn-1, eat-4, egl-10, egl-2, egl-4, egl-8, exp-2, F07C6.4, F10E7.9, F28C1.3, F28E10.1, F32B5.7, F54C8.6, F54G2.1,
fmil-1, fnip-2, frm-8, frpr-19, gar-2, gbb-1, gbb-2, gcy-22, gfrl-1, glb-24, glc-3, gogo-1, gpa-7, gpb-1, gpcp-1, gpr-158, grk-2, H10E21.5, H11E01.3, hda-4, hif-1, ida-1, ilcr-1, jac-1, jip-1,
jnk-1, K05F1.6, K09F5.6, K10C3.4, kcnl-1, kcnl-3, klp-4, kvs-3, lad-2, let-526, lev-10, lgc-39, lin-14, lin-59, lst-6, M03C11.1, magi-1, mapk-15, marc-5, max-1, mca-3, mfsd-6, mgl-3, mig-38, mig-39,
mnk-1, mpz-1, nca-2, ncx-4, nep-11, nhl-2, nhr-88, nlr-1, nrx-1, olrn-1, osm-1, pac-1, par-1, pde-1, pde-3, pde-4, pdfr-1, phkb-1, pitp-1, pkc-1, plc-1, pll-1, plx-1, plx-2, prhg-1,
ptl-1, ptp-1, ptp-3, qui-1, R04E5.8, rbc-1, rbc-2, rbf-1, rga-9, rgs-6, rimb-1, rpi-2, rpm-1, sax-7, seb-3, set-16, sipa-1, slo-1, sma-9, spc-1, syd-1, syg-1, T04C9.1, T28B11.1, T28D6.5,
tax-6, tba-5, tbc-8, ten-1, toe-4, tol-1, tpa-1, trk-1, trp-2, tub-2, twk-2, tyra-3, unc-10, unc-103, unc-104, unc-11, unc-13, unc-14, unc-16, unc-18, unc-2, unc-26, unc-31, unc-33, unc-34,
unc-36, unc-41, unc-44, unc-51, unc-53, unc-7, unc-70, unc-73, unc-77, unc-79, unc-80, unc-9, vab-1, vps-50, W03G11.4, wdfy-3, Y39G10AR.11, Y43F8C.3, Y50D7A.8, Y54G2A.26, Y64G10A.7, zag-1, zfh-2, zfp-1, zoo-1
